# xanthine phosphoribosyltransferase activity

Organism: Pseudomonas aeruginosa PAO1
Source: Gene Ontology annotations
Aspect: molecular function
Evidence codes: IEA electronic annotation

Catalysis of the reaction: diphosphate + XMP = 5-phospho-alpha-D-ribose 1-diphosphate + xanthine.

Genes annotated directly (1):
- PA5298 (xanthine phosphoribosyltransferase): enables, IEA

Identifier: GO:0000310
Synonyms: xanthine-guanine phosphoribosyltransferase activity
Parent terms: is a purine phosphoribosyltransferase activity
